Compound: Nafenopin
Species: Homo sapiens
Database: DSigDB
Evidence: PubChem bioassay activity

Targets (2):
- ESR1 (estrogen receptor 1): Potency 18.8336 uM
- PPARG (peroxisome proliferator activated receptor gamma): Potency 2.3914 uM; Ratio Potency (uM) 2.39145 uM
